# positive regulation of proteasomal ubiquitin-dependent protein catabolic process

Organism: Homo sapiens
Source: miEAA, miRPathDB GO Biological process mature

microRNAs (7):
- hsa-miR-126-3p
- hsa-miR-1180-3p
- hsa-miR-15a-5p
- hsa-miR-155-5p
- hsa-miR-21-5p
- hsa-miR-100-5p
- hsa-miR-183-5p
